Disease: Teratogenesis
Species: Rattus norvegicus
Database: Rat Genome Database disease ontology annotations
Description: The formation of CONGENITAL ABNORMALITIES.
Identifier: DOID:9007337
Parent terms: is a Pathologic Processes
Evidence codes: ISO sequence orthology

Genes annotated directly (3):
- Ahr (aryl hydrocarbon receptor): ISO from CTD PMID:36093370
- Sox17 (SRY-box transcription factor 17): ISO from CTD PMID:24154490
- Trem2 (triggering receptor expressed on myeloid cells 2): ISO from CTD PMID:39288838
